ZNF551 (zinc finger protein 551)
Homo sapiens, ChEA3 tissue library, colon

Content: genes co-expressed with the factor in samples of this tissue

Co-expressed genes (300):
TYW5, ZNF765, LRRC37A9P, RP11-64C12.3, TPM3P9, ORC2, PSMA6P2, ALG10B, PUS7L, NPM1P23, LRRC49, ZNF611, TEDDM1, ZNF90P1, DCLRE1C, AC000367.1, LRP2BP, SMIM8, PRSS55, ZNF670-ZNF695, OGFOD1P1, QTRT2, CEP135, FAM111B, MOCS3,
AC156455.2, STXBP4, PDP2, SLC4A5, FBXO22, NME7, MTBP, CCDC150, RP11-646I6.3, RPGRIP1L, ZNG1E, ARGFXP2, ICE2, CTD-2651B20.5, DLEU1, MMS22L, CENPL, CTD-2311M21.2, LINC02210, RP11-381O7.3, ZNG1A, ZNF594, CECR7, RP11-15J10.8, GVQW1,
BRCA1, AL049794.1, ANKRD30BP2, ITGB3BP, RICTOR, S100PBP, XRCC2, ASMT, RP11-503N18.5, SBSPON, NME6, DUXAP7, METTL6, SHPRH, MAPDA, RANBP17, RPL9P16, GLRA1, RAD9B, C1QL3, RBM41, USH2A, TUBGCP4, SPEF2, FAM161A,
USP49, KNOP1, HDIP1, GAPDHP42, PRDM5, TBC1D32, IREB2, CTC-543D15.1, STK3, KCTD18, AL023806.1, RP11-176H8.1, HOGA1, PCYT1B, TPMTP2, QRSL1, IGFL4, MORF4, RPAIN, BRCA2, SCLY, RP11-124L9.2, CA14, ZNF225, FGGY,
ZNF470, STK33, RP11-81H14.3, CCDC83, TMEM182, ARL17A, KCNB1, KCNA7, SERAC1, ZNF766, PPIP5K2, EFCAB3, AGBL1, RP11-444E17.6, ZGRF1, CFAP74, MORC4, ZNF578, ZNF480, RP11-397P13.6, ZNF200, TEX9, DNTTIP2, RPAP2, EYS,
CTD-2179L22.1, CAPS2, GPALPP1, ZNF283, ZNF519, DTWD1, TAS2R4, NDUFB9P2, SFXN2, ZNF788P, ZFAND4, OLA1P3, SMARCE1P1, ZNF776, AKR1B15, TRIM59, PATE2, LCLAT1, FIRRM, NME9, CENPK, NPAP1P3, RP11-567G24.1, MIPOL1, ADAM3A,
RP11-9J18.1, YAF2, ANKEF1, SLC16A10, ODF2L, CCDC125, TTC34, MYL10, LHFPL5, ZBTB37, DDX18, LINC00680, CTD-2026D20.3, CSPG4P12, GOLGA8R, HSPE1P10, UGGT2, ZDHHC15, EXOSC2, MAS1, NUP35, LDHAL6CP, KRABD5, ZFP14, FBXO27,
CCDC171, RP11-749H20.3, ZNF695, ZNF37A, AC007040.11, ATP5F1AP10, TTF2, TSPAN19, RP11-648O15.1, CIROZ, MRLN, DHODH, TIGD1, SLIRP-OT1, DNAAF10, ORC4, RP11-453N18.1, RP4-673D20.3, GADL1, HELB, MRE11, NDUFAF5, A2ML1, PIK3C3, PDE11A,
RTKN2, ZNF14, NEDD4, ADGB, MLANA, EIF2S2P2, ZNF234, ZNF726, ZNF7, ZNF530, ZFP82, RP11-47I22.4, GAPDHP28, ZCCHC4, FRK, SULT1C5P, ZNF850, PGBD4, SH3TC2, RP11-472I20.6, ASB3, AC000081.2, ANKRD18DP, FAM241A, COA1,
AC008072.1, RP11-157L3.11, MCM8, NDUFS5P3, GALR1, RPL7P43, MAB21L3, CCDC157, CRPPA, AC093142.2, FBXL2, ZNF738, AGO3, PPIAP32, ZNF599, COL6A6, RBM28, CEP41, PTCD2, RPL29P25, PIGPP3, ZNF527, MTPAP, ZNF562, METTL8,
RP11-706O15.8, RP11-366M4.11, KCNMB3, RP11-568G20.2, ANKRD20A19P, ZNF724, CYP20A1, SLC12A3, GNL2, PDILT, PCNX4, DENND2C, SLC22A25, GIN1, GOLGA6L1, TMEM45A, PIAS2, TMEM212, MIR9-1HG, PRDM7, WFDC11, ZNF549, POU5F2, RSRC1, ZNF8,
ABRAXAS1, THAP6, UNC80, DNAH6, SMAD2, FAR2P1, MTRFR, ZNF169, RP5-828K20.1, AL354822.1, AC009518.2, AC016712.1, TSEN2, ZNF587B, SCAND2P, MESTP2, AL022237.3, PPIAP7, IGKV2-38, ANKLE1, LSM3P2, ESCO2, SLC47A1, NPM1P46, EIF2S2P5
